Organism: Homo sapiens
Source: Enrichr library Rummagene transcription factors
Set type: gene sets mined from supplementary tables of open-access papers
Resource: https://rummagene.com/

Genes (350):
TXNRD1, FOXM1, FGFR4, H2AC4, GAS2L3, ABCC6, DEPDC1, SPC25, EDAR, C7, PIWIL2, PGA3, INHBC, CEP152, MAD2L1, PGA4, HROB, CDC25A, FOXN4, TMEM91, RUMY1, CFB, H2AC8, NKAIN1, KIF4B,
CDC20, KIFC1, ONECUT1, ASF1B, PIGW, PIR, SCN3A, GINS1, COIL, SPC24, CACNG4, UBE2T, KCNJ13, TTC29, CENPK, C6, SMC4, XRCC2, CFD, CCNE2, ZSCAN18, DDX5, CENPA, HSPB8, KIF11,
BRIP1, CCDC146, ELOVL6, NLRP1, KIF4A, GFRA2, N4BP2L1, ERCC6L, TNXB, CXCL5, GJA1, ASPM, PSMD12, KIF20B, FANCA, STEAP4, VAT1L, HSD17B1, FANCB, MUSTN1, CD79A, H4C2, PI16, BUB1, GINS2,
MCM4, FMOD, IL11RA, E2F1, GPT, BUB1B, NCAPG, LEFTY2, PTTG3P, NCAPH, KIF23, CX3CL1, BCO2, TTYH1, WDR76, OIP5, CCNA2, TLK2, PTTG2, SHCBP1, CIP2A, TUBG2, PRC1, GTSE1, TGFBR3,
CCNB2, CYP2D7, PRIM1, PLK1, ESCO2, MIA, BAIAP2L2, MYBL2, ATP1A4, ENTREP1, TOP2A, ITIH4, ALX4, LLGL2, INMT, WDR62, WDR27, FRZB, FCRLA, HIF3A, MCM2, MND1, C1QTNF7, H1-2, PKMYT1,
CENPN, MFAP4, CDT1, SLC35B1, H4C16, NDC80, SLC14A1, KCTD14, H4C6, FBXO5, SQLE, LMOD1, KIF18A, KIF20A, RTKN2, H2BC13, BIRC5, DLGAP5, CENPO, RAD51, CDCA3, SKA3, MSLN, PACRG, MYBL1,
IQGAP3, IL12A, ESPL1, CDHR5, INTS2, EXO1, CDC25C, PSMD11, SF3B3, LTF, CDCA2, CBX8, CFAP300, MKI67, DSCC1, CDC45, KIF14, RAD54L, ASAH1, POLQ, TPSB2, H4C9, RAD51AP1, KIF15, NUSAP1,
H4C1, E2F8, MORN1, RUMY3, CXCL1, TPX2, WNK2, ARHGAP11A, CCNB1, TRIM50, HRNR, RFC3, H4C5, BAIAP3, ATAD2, PLCXD3, HELLS, RRM2, AURKA, VWCE, CACNG6, NME1, H4C3, ATAD5, CRB2,
NEK2, HJURP, FABP4, PTTG1, H2AJ, CDK1, MELK, ADAD2, SACK1D, DNA2, RACGAP1, TINAGL1, PLK4, TRIM24, H3C15, DNMT3B, CYP2D6, TRIP13, SKA1, CKAP2L, H4C14, CDCA8, ST6GALNAC2, IGFALS, SPAG5,
CEP55, TNXA, PIF1, FEN1, MEOX2, RUMY4, PYROXD2, CXCL2, EPHX2, SNCAIP, LRRC4B, CCDC61, CKS2, AURKB, CDC7, SCRN2, KIF2C, DQX1, CENPF, DTL, H3C14, CXCL3, ZNF367, TYMS, NXNL2,
NOVA1, NCAPG2, WNT4, FOXA3, EME1, KPNA2, PGA5, JPH2, PTPRCAP, FANCI, MKX, H2BC5, GRIK5, CLSPN, WDHD1, PRSS12, C1QL4, CDO1, ZMYND15, GPRIN1, KIF18B, UBE2C, RYR1, NHERF1, SLITRK6,
DOK7, BRCA2, DSN1, ECT2, ITGA2B, CXCL6, H4C11, CDC6, RFWD3, MPHOSPH9, SCD, INSC, TK1, LMNB1, DLEC1, SHISAL2A, MCM10, MMP23B, NUF2, ENPP3, ECHDC2, BLM, GPSM2, KNTC1, TTK,
DMKN, HMGB2, CDCA5, HMMR, FADS2, CFP, RPS6KB1, TMPO, CYP21A1P, TACC3, H4C12, NEIL3, H4C15, CYP21A2, TP63, CABP7, H4C4, MED1, HEBP1, FANCD2, TIMELESS, CCNF, RUMY2, PPM1D, STIL,
PBK, SBSN, H3C13, H3C2, CENPI, H4C13, H2AZ1, TKTL1, E2F7, TMSB15A, NOL11, RAD54B, CDKN3, CBX2, DEGS2, TCF19, DEPDC1B, SMOC2, TROAP, TPSAB1, LRRC59, CENPE, TMEM47, H4C8, RBL1

Gene list: PMC7594423-12915 2020 895 MOESM13 ESM.xlsx-Table S6B-Table S6B - Differentially Expressed Genes Shared Between BRCA TRIM25 Amp And Type II LGG CIC Del CIC
Study: PMC7594423
